Cell type: Ventral Excitatory Neuron 3, spinal cord
Species: Homo sapiens
Database: Human Reference Atlas ASCT+B tables
Located in: lumbar spinal cord ventral horn
Organ: spinal cord
References: https://doi.org/10.1016/j.neuron.2023.01.007

Gene markers (3):
- NR4A2 (nuclear receptor subfamily 4 group A member 2)
- ZFHX3 (zinc finger homeobox 3)
- CDH9 (cadherin 9)
